TNF (Homo sapiens): relations recorded in curated interaction databases

TNF interacts with ABCB6 (BioGRID) [PMID 26186194]; ACP2 (IntAct/BioGRID) [PMID 26186194, 28514442]; ACTB (BioGRID) [PMID 27545878]; ACTC1 (BioGRID) [PMID 27545878]; ADAM17 (HPRD) [PMID 12135369]; ADAM9 (HPRD) [PMID 9920899]; AGO2 (BioGRID) [PMID 21562054, 27545878]; AHSG (BioGRID) [PMID 27545878]; ALYREF (BioGRID) [PMID 27545878]; AP2B1 (BioGRID) [PMID 27545878]; AP2S1 (BioGRID) [PMID 27545878]; APEX1 (BIND) [PMID 15674341]; APP (IntAct) [PMID 32814053]; AQP3 (IntAct/BioGRID) [PMID 32296183]; ATF1 (BioGRID) [PMID 27545878]; ATF2 (BIND) [PMID 15546613]; ATP2A2 (IntAct) [PMID 20195357]; ATP5F1C (BioGRID) [PMID 27545878]; AZI2 (BioGRID) [PMID 30420664]; B4GALT1 (IntAct/BioGRID) [PMID 26186194, 28514442, 33961781]; B4GALT5 (IntAct/BioGRID) [PMID 26186194, 28514442, 33961781]; BANF1 (BioGRID) [PMID 27545878]; BCL2L13 (IntAct/BioGRID) [PMID 32296183]; BDH1 (IntAct/BioGRID) [PMID 26186194, 28514442]; BGN (BioGRID/HPRD) [PMID 12387878].
TNF interacts with BIRC2 (IntAct/BioGRID) [PMID 12887920, 20005846, 21822306, 23815148, 25911380, 27307491 and 3 more]; BIRC3 (IntAct/BioGRID) [PMID 21822306, 34853447]; BTNL9 (IntAct/BioGRID) [PMID 32296183]; BTRC (BioGRID) [PMID 15485837]; C10orf67 (IntAct/BioGRID) [PMID 32296183]; CALCOCO2 (BioGRID) [PMID 33815386]; CALM1 (BioGRID) [PMID 27545878]; CALM2 (IntAct/BioGRID) [PMID 20195357, 27545878]; CALM3 (BioGRID) [PMID 27545878]; CAPNS1 (IntAct/BioGRID) [PMID 26186194, 28514442, 33961781]; CAPZA1 (BioGRID) [PMID 27545878]; CARS1 (IntAct) [PMID 20195357]; CASP8 (BioGRID) [PMID 24980434, 32968279]; CAV1 (BioGRID) [PMID 12753742]; CCDC107 (IntAct/BioGRID) [PMID 32296183]; CCDC70 (IntAct/BioGRID) [PMID 32296183]; CD276 (IntAct/BioGRID) [PMID 28514442]; CDC42 (BioGRID) [PMID 15485837]; CDYL (IntAct/BioGRID) [PMID 26186194, 28514442]; CELSR2 (BioGRID) [PMID 26186194]; CHUK (BioGRID) [PMID 20005846, 27307491, 27545878]; CLDN7 (IntAct/BioGRID) [PMID 32296183]; CLEC10A (IntAct/BioGRID) [PMID 32296183]; CLTC (BioGRID) [PMID 27545878]; CLU (BioGRID) [PMID 26186194].
TNF interacts with COPA (BioGRID) [PMID 27545878]; CPD (IntAct/BioGRID) [PMID 26186194, 28514442, 33961781]; CREB3L1 (IntAct/BioGRID) [PMID 32296183]; CSF1 (HPRD) [PMID 8336080]; CTNNB1 (BIND) [PMID 15735679]; CYB5R3 (IntAct/BioGRID) [PMID 32296183]; CYLD (BioGRID) [PMID 26670046, 27307491, 27458237, 27545878, 31898971, 34610306 and 1 more]; DAG1 (IntAct/BioGRID) [PMID 26186194, 28514442, 33961781]; DCD (BioGRID) [PMID 27545878]; DCN (BioGRID/HPRD) [PMID 12387878]; DDX17 (BioGRID) [PMID 27545878]; DDX19B (BioGRID) [PMID 26186194, 33961781]; DDX3X (BioGRID) [PMID 27545878]; DDX5 (BIND/BioGRID) [PMID 15660129, 27545878]; DNAJA1 (BioGRID) [PMID 27545878]; DYNLL1 (BioGRID) [PMID 27545878]; E2F1 (BIND) [PMID 11799066, 11799067]; E2F4 (BIND) [PMID 11799066, 11799067, 15525513, 15782160]; EBF3 (IntAct) [PMID 33179750]; EED (IntAct/DIP) [PMID 20080539]; EEF1A1 (BioGRID) [PMID 27545878]; EEF2 (BioGRID) [PMID 27545878]; ELAVL1 (BioGRID) [PMID 22086907]; EP300 (BIND) [PMID 11314031]; ERICH2 (IntAct) [PMID 20195357].
TNF interacts with FADD (BioGRID) [PMID 24980434]; FAM209A (IntAct/BioGRID) [PMID 32296183]; FAS (BioGRID) [PMID 12753742]; FBXW11 (BioGRID) [PMID 15485837]; FFAR2 (IntAct/BioGRID) [PMID 32296183]; FLII (BioGRID) [PMID 27545878]; FLT4 (BioGRID) [PMID 26186194]; FNDC9 (IntAct/BioGRID) [PMID 32296183]; FOXP3 (IntAct) [PMID 25712342]; FREM2 (BioGRID) [PMID 26186194]; FUS (BioGRID) [PMID 27545878]; FYN (BioGRID) [PMID 9230816]; G3BP2 (BioGRID) [PMID 27545878]; G6PD (BioGRID) [PMID 27545878]; GK (IntAct/BioGRID) [PMID 26186194, 28514442, 33961781]; GLS (IntAct/BioGRID) [PMID 26186194, 28514442, 33961781]; GUF1 (IntAct/BioGRID) [PMID 26186194, 28514442, 33961781]; H1-10 (BioGRID) [PMID 27545878]; H1-2 (BioGRID) [PMID 27545878]; H1-5 (BioGRID) [PMID 27545878]; H2AC12 (BioGRID) [PMID 27545878]; H2BC12 (BioGRID) [PMID 27545878]; H4C1 (BIND) [PMID 15688035]; H4C11 (BIND) [PMID 15688035]; H4C12 (BIND) [PMID 15688035].
TNF interacts with H4C13 (BIND) [PMID 15688035]; H4C14 (BIND) [PMID 15688035]; H4C15 (BIND) [PMID 15688035]; H4C16 (BIND) [PMID 15688035]; H4C2 (BIND) [PMID 15688035]; H4C3 (BIND) [PMID 15688035]; H4C4 (BIND) [PMID 15688035]; H4C5 (BIND) [PMID 15688035]; H4C6 (BIND) [PMID 15688035]; H4C8 (BIND) [PMID 15688035]; H4C9 (BIND) [PMID 15688035]; HDAC1 (BIND) [PMID 15674334]; HNRNPA1 (BIND) [PMID 16111636]; HNRNPA2B1 (BioGRID) [PMID 27545878]; HNRNPD (BioGRID) [PMID 22086907]; HNRNPF (BioGRID) [PMID 27545878]; HNRNPM (BioGRID) [PMID 27545878]; HNRNPU (BioGRID) [PMID 27545878]; HS6ST2 (BioGRID) [PMID 26186194]; HSP90B3P (BioGRID) [PMID 15485837]; HSPA12A (IntAct/BioGRID) [PMID 26186194, 28514442]; HSPA13 (IntAct/BioGRID) [PMID 26186194, 28514442, 33961781]; HSPA5 (BioGRID) [PMID 27545878]; HSPB1 (BioGRID) [PMID 21245386]; HSPB2 (BioGRID) [PMID 21245386].
TNF interacts with HTRA2 (BioGRID) [PMID 27307491, 27545878]; ICOS (BioGRID) [PMID 26186194, 33961781]; IFNG (HPRD) [PMID 3139842]; IGF2BP1 (BioGRID) [PMID 27545878]; IKBKB (BioGRID) [PMID 16603398, 20005846, 27307491, 27545878, 33469115]; IKBKE (BioGRID) [PMID 27307491, 30420664, 35941131]; IKBKG (IntAct/BioGRID) [PMID 16603398, 20005846, 23032186, 23032187, 23104095, 26670046 and 7 more]; INTS5 (IntAct/BioGRID) [PMID 26186194, 28514442, 33961781]; ITIH2 (BioGRID) [PMID 26186194, 33961781]; JAK1 (BioGRID) [PMID 27545878]; JUN (BIND) [PMID 15546613]; KASH5 (IntAct/BioGRID) [PMID 32296183]; KCTD5 (BioGRID) [PMID 27545878]; KDM5A (BIND) [PMID 15949438]; KHSRP (BIND) [PMID 15175153]; KIF11 (BioGRID) [PMID 27545878]; KLF3 (IntAct) [PMID 33179750]; KRT1 (BioGRID) [PMID 27545878]; KRT10 (BioGRID) [PMID 27545878]; KRT18 (BioGRID) [PMID 27545878]; KRT19 (BioGRID) [PMID 27545878]; KRT2 (BioGRID) [PMID 27545878]; KRT5 (BioGRID) [PMID 27545878]; KRT7 (BioGRID) [PMID 27545878]; KRT8 (BioGRID) [PMID 27545878].
TNF interacts with KRT86 (BioGRID) [PMID 27545878]; KRT9 (BioGRID) [PMID 27545878]; LACTB (BioGRID) [PMID 27545878]; LAMP2 (BioGRID) [PMID 24980434]; LGALS1 (BioGRID) [PMID 27545878]; LIMCH1 (BioGRID) [PMID 27545878]; LIN54 (IntAct) [PMID 20195357]; LMNA (BioGRID) [PMID 24623722]; LNPEP (IntAct/BioGRID) [PMID 26186194, 28514442, 33961781]; LRRC25 (IntAct/BioGRID) [PMID 32296183]; LRRC59 (BioGRID) [PMID 27545878]; LRRFIP2 (BioGRID) [PMID 27545878]; LRRTM2 (IntAct/BioGRID) [PMID 32296183]; LTA (DIP) [PMID 8171323]; LTBR (DIP) [PMID 8171323]; LYN (BioGRID) [PMID 9230816]; MAP1B (BioGRID) [PMID 27545878]; MAP1LC3A (BioGRID) [PMID 36223738]; MAP2K2 (BioGRID) [PMID 26186194]; MAP3K7 (BioGRID) [PMID 16603398, 27307491, 27545878, 32968279, 33469115, 35842423]; MED1 (BIND) [PMID 15989967]; MED21 (BIND) [PMID 15989967]; MIB2 (BioGRID) [PMID 27307491, 27545878, 33469115]; MITF (BIND) [PMID 15716956]; MLKL (BioGRID) [PMID 32968279].
TNF interacts with MMP17 (HPRD) [PMID 10799478]; MPRIP (BioGRID) [PMID 27545878]; MRM3 (IntAct/BioGRID) [PMID 32296183]; MRPS33 (IntAct) [PMID 20195357]; MTX3 (IntAct/BioGRID) [PMID 26186194, 28514442, 33961781]; MVP (BioGRID) [PMID 27545878]; MYC (BIND) [PMID 15856024]; MYH14 (BioGRID) [PMID 27545878]; MYH9 (BioGRID) [PMID 27545878]; MYL12A (BioGRID) [PMID 27545878]; MYL6 (BioGRID) [PMID 27545878]; MYL6B (BioGRID) [PMID 27545878]; MYO1B (BioGRID) [PMID 27545878]; MYO1C (BioGRID) [PMID 27545878]; MYO1D (BioGRID) [PMID 27545878]; MYO5A (BioGRID) [PMID 27545878]; MYO6 (BioGRID) [PMID 27545878]; NCL (BioGRID) [PMID 27545878]; NCLN (BioGRID) [PMID 26186194]; NCR3LG1 (BioGRID) [PMID 26186194, 33961781]; NDUFA4 (BioGRID) [PMID 27545878]; NEFL (IntAct) [PMID 20195357]; NEK7 (IntAct/BioGRID) [PMID 26186194, 28514442]; NEO1 (IntAct/BioGRID) [PMID 26186194, 28514442, 33961781]; NFKBIA (BioGRID) [PMID 7739525].
TNF interacts with NOMO1 (BioGRID) [PMID 33961781]; NPM1 (BioGRID) [PMID 27545878]; NQO1 (BioGRID) [PMID 27545878]; NR2F2 (BioGRID) [PMID 33961781]; NRP1 (IntAct/BioGRID) [PMID 26186194, 28514442]; NSUN2 (BioGRID) [PMID 27545878]; NT5DC3 (IntAct) [PMID 20195357]; OPTN (BioGRID) [PMID 22675546, 27307491]; OTUD1 (BioGRID) [PMID 35941131]; OTULIN (BioGRID) [PMID 24726327, 27307491, 34315543]; PABPC1 (BioGRID) [PMID 27545878]; PACRG (BioGRID) [PMID 32019898]; PAGE1 (IntAct/BioGRID) [PMID 32296183]; PANX1 (IntAct/BioGRID) [PMID 32296183]; PAWR (BioGRID) [PMID 27545878]; PAX3 (BIND) [PMID 15688035]; PCDH7 (BioGRID) [PMID 26186194]; PDIK1L (HPRD) [PMID 8597870]; PIP4P2 (IntAct/BioGRID) [PMID 32296183]; PKM (BioGRID) [PMID 27545878]; PLEC (BioGRID) [PMID 27545878]; PLEKHO1 (IntAct/BioGRID) [PMID 32296183]; PLXNA2 (IntAct/BioGRID) [PMID 26186194, 28514442, 33961781]; POLR2A (BIND) [PMID 15899964]; POLRMT (BIND) [PMID 16079853].
TNF interacts with POU2F1 (BioGRID) [PMID 12019209, 27465491]; PPP1CB (BioGRID) [PMID 27545878]; PPP1R12C (BioGRID) [PMID 27545878]; PPP6C (BioGRID) [PMID 35842423]; PRDX1 (BioGRID) [PMID 27545878]; PRTN3 (HPRD) [PMID 10339575]; PTPRS (IntAct/BioGRID) [PMID 26186194, 28514442, 33961781]; PTPRZ1 (IntAct) [PMID 20195357]; RAB18 (BioGRID) [PMID 26186194]; RAB5A (BioGRID) [PMID 24980434]; RACK1 (IntAct/DIP) [PMID 20080539]; RAI14 (BioGRID) [PMID 27545878]; RALBP1 (BioGRID) [PMID 12887920]; RARA (BioGRID) [PMID 27545878]; RB1 (BIND) [PMID 15716956, 15949438]; RBCK1 (IntAct/DIP/BioGRID) [PMID 20005846, 23032186, 23104095, 23955153, 25911380, 26670046 and 6 more]; RBL2 (BIND) [PMID 15525513, 15949438]; RC3H1 (BioGRID) [PMID 25026078]; RCC2 (BioGRID) [PMID 27545878]; RELA (IntAct) [PMID 25712342]; RHEB (IntAct/BioGRID) [PMID 26186194, 28514442, 33961781]; RHOBTB1 (BIND) [PMID 15949438]; RIPK1 (IntAct/DIP/BioGRID) [PMID 12753742, 12887920, 16603398, 20005846, 21331077, 21620750 and 26 more]; RIPK3 (BioGRID) [PMID 32599618, 32968279]; RNF19B (IntAct/BioGRID) [PMID 32296183].
TNF interacts with RNF31 (IntAct/DIP/BioGRID) [PMID 20005846, 23032186, 23032187, 23732909, 23746843, 23955153 and 12 more]; RNF8 (BioGRID) [PMID 24980434]; RPL10A (BioGRID) [PMID 27545878]; RPL11 (BioGRID) [PMID 27545878]; RPL12 (BioGRID) [PMID 27545878]; RPL13 (BioGRID) [PMID 27545878]; RPL13A (BioGRID) [PMID 27545878]; RPL15 (BioGRID) [PMID 27545878]; RPL17 (BioGRID) [PMID 27545878]; RPL22 (BioGRID) [PMID 27545878]; RPL23 (BioGRID) [PMID 27545878]; RPL26 (BioGRID) [PMID 27545878]; RPL27 (BioGRID) [PMID 27545878]; RPL28 (BioGRID) [PMID 27545878]; RPL3 (BioGRID) [PMID 27545878]; RPL34 (BioGRID) [PMID 27545878]; RPL39 (BioGRID) [PMID 27545878]; RPL4 (BioGRID) [PMID 27545878]; RPL5 (BioGRID) [PMID 27545878]; RPL6 (BioGRID) [PMID 27545878]; RPL7 (BioGRID) [PMID 27545878]; RPL7A (BioGRID) [PMID 27545878]; RPL9 (BioGRID) [PMID 27545878]; RPL9P7 (BioGRID) [PMID 27545878]; RPL9P8 (BioGRID) [PMID 27545878].
TNF interacts with RPLP1 (BioGRID) [PMID 27545878]; RPLP2 (BioGRID) [PMID 27545878]; RPS10 (BioGRID) [PMID 27545878]; RPS12 (BioGRID) [PMID 27545878]; RPS13 (BioGRID) [PMID 27545878]; RPS17 (BioGRID) [PMID 27545878]; RPS18 (IntAct/BioGRID) [PMID 20195357, 27545878]; RPS19 (BioGRID) [PMID 27545878]; RPS20 (BioGRID) [PMID 27545878]; RPS23 (BioGRID) [PMID 27545878]; RPS24 (BioGRID) [PMID 27545878]; RPS25 (BioGRID) [PMID 27545878]; RPS26 (BioGRID) [PMID 27545878]; RPS27 (BioGRID) [PMID 27545878]; RPS27A (DIP) [PMID 26649818]; RPS27L (BioGRID) [PMID 27545878]; RPS29 (BioGRID) [PMID 27545878]; RPS3 (BioGRID) [PMID 27545878]; RPS4X (BioGRID) [PMID 27545878]; RPS6 (BioGRID) [PMID 27545878]; RPS8 (BioGRID) [PMID 27545878]; S100A10 (BioGRID) [PMID 27545878]; S100A11 (IntAct/BioGRID) [PMID 36555597]; S100A12 (IntAct/BioGRID) [PMID 36555597]; S100A13 (IntAct/BioGRID) [PMID 36555597].
TNF interacts with S100A4 (BioGRID) [PMID 27545878]; S100A6 (BioGRID) [PMID 27545878]; SCG2 (IntAct) [PMID 20195357]; SCYL2 (BioGRID) [PMID 27545878]; SEC16A (IntAct) [PMID 20195357]; SEC61A1 (BioGRID) [PMID 24497544]; SEMA4C (BioGRID) [PMID 26186194]; SERBP1 (BioGRID) [PMID 27545878]; SF1 (BioGRID) [PMID 27545878]; SFPQ (BioGRID) [PMID 27545878]; SFXN5 (IntAct/BioGRID) [PMID 26186194, 28514442, 33961781]; SGCB (IntAct/BioGRID) [PMID 32296183]; SHARPIN (IntAct/DIP/BioGRID) [PMID 23032186, 23032187, 23104095, 23955153, 26670046, 27307491 and 10 more]; SLC14A2 (IntAct/BioGRID) [PMID 32296183]; SLC25A1 (BioGRID) [PMID 27545878]; SLC25A5 (BioGRID) [PMID 27545878]; SLC30A4 (IntAct/BioGRID) [PMID 32296183]; SLU7 (IntAct) [PMID 20195357]; SMARCA4 (BIND) [PMID 15780937]; SMPD3 (IntAct/DIP) [PMID 20080539]; SNRPE (BioGRID) [PMID 27545878]; SNX27 (BioGRID) [PMID 34315543]; SP1 (BIND) [PMID 11314031, 15674334]; SP3 (BIND) [PMID 11314031]; SPARCL1 (IntAct) [PMID 20195357].
TNF interacts with SPATA2 (BioGRID) [PMID 27307491, 27458237, 27545878, 34610306]; SPOCK1 (IntAct) [PMID 20195357]; SQSTM1 (BioGRID) [PMID 36223738]; SRP14 (BioGRID) [PMID 27545878]; SRSF3 (BioGRID) [PMID 27545878]; SRSF6 (BioGRID) [PMID 27545878]; SRSF7 (BioGRID) [PMID 27545878]; SSBP1 (BioGRID) [PMID 27545878]; SSMEM1 (IntAct/BioGRID) [PMID 32296183]; ST13 (IntAct) [PMID 20195357]; STOM (IntAct/BioGRID) [PMID 32296183]; STX1A (IntAct/BioGRID) [PMID 32296183]; SVIL (BioGRID) [PMID 27545878]; SYNCRIP (BioGRID) [PMID 27545878]; TAB1 (BioGRID) [PMID 20005846, 27307491, 27545878, 32968279]; TAB2 (BioGRID) [PMID 16603398, 20005846, 27307491, 27545878, 32968279]; TAB3 (BioGRID) [PMID 27307491]; TAF1 (BIND) [PMID 15899964]; TAF4B (BIND) [PMID 15601843]; TAMM41 (BioGRID) [PMID 26186194]; TANK (BioGRID) [PMID 27307491, 30420664]; TBK1 (BioGRID) [PMID 15485837, 27307491, 27545878, 30420664, 33469115, 35941131]; TBKBP1 (BioGRID) [PMID 30420664]; TCOF1 (BioGRID) [PMID 27545878]; TFAP2A (IntAct) [PMID 33179750].
TNF interacts with TFAP2B (IntAct) [PMID 33179750]; TFAP2E (IntAct) [PMID 33179750]; TM2D3 (IntAct/BioGRID) [PMID 26186194, 28514442]; TMEM259 (BioGRID) [PMID 26186194]; TMEM263 (BioGRID) [PMID 27545878]; TMOD3 (BioGRID) [PMID 27545878]; TMPRSS2 (IntAct/BioGRID) [PMID 32296183]; TNFAIP3 (IntAct/BioGRID) [PMID 22099304, 23032186, 23032187, 25911380, 26670046, 27307491 and 5 more]; TNFRSF1A (BIND/IntAct/DIP/BioGRID/HPRD) [PMID 1310388, 2158863, 2170559, 2170974, 2848815, 3034874 and 44 more]; TNFRSF1B (BIND/IntAct/DIP/BioGRID/HPRD) [PMID 1310388, 1328224, 1655744, 2158863, 2172983, 7664431 and 14 more]; TNFSF9 (IntAct/BioGRID) [PMID 26186194, 28514442, 33961781]; TNIP1 (IntAct/BioGRID) [PMID 20005846, 27307491, 27545878, 30561431]; TNIP2 (IntAct/BioGRID) [PMID 27307491, 27545878, 30561431]; TNIP3 (BioGRID) [PMID 32599618]; TNRC6B (BioGRID) [PMID 27545878]; TP53 (BIND) [PMID 15660129, 15674334, 15856012, 15989967, 16009130]; TP63 (BIND) [PMID 15856012]; TP73 (BIND) [PMID 15856012, 15893728]; TPM1 (BioGRID) [PMID 27545878]; TPM2 (BioGRID) [PMID 27545878]; TPM3 (BioGRID) [PMID 27545878]; TPM4 (BioGRID) [PMID 27545878]; TRADD (IntAct/DIP/BioGRID) [PMID 12753742, 12887920, 15485837, 16603398, 20005846, 21822306 and 10 more]; TRAF2 (IntAct/DIP/BioGRID/HPRD) [PMID 12887920, 15485837, 16603398, 20005846, 21822306, 23955153 and 7 more]; TRAF3 (BioGRID) [PMID 27307491].
TNF interacts with TRAF6 (BioGRID) [PMID 27307491]; TUBA1B (BioGRID) [PMID 27545878]; TUBB4A (BioGRID) [PMID 27545878]; TUBB4B (BioGRID) [PMID 27545878]; TUFM (BioGRID) [PMID 27545878]; TWF1 (BioGRID) [PMID 27545878]; TXN (BioGRID) [PMID 27545878]; UBA52 (DIP) [PMID 26649818]; UBB (DIP) [PMID 26649818]; UBC (DIP/BioGRID) [PMID 20005846, 24980434, 26649818, 27307491, 27545878]; UBE2N (BioGRID) [PMID 24980434]; UFL1 (IntAct/BioGRID) [PMID 26186194, 28514442]; UGDH (BioGRID) [PMID 27545878]; VDAC2 (BioGRID) [PMID 27545878]; VSIR (IntAct/BioGRID) [PMID 32296183]; WRNIP1 (BioGRID) [PMID 27545878]; YWHAQ (BioGRID) [PMID 15014438]; ZAN (BioGRID) [PMID 27545878]; ZBTB17 (BIND) [PMID 15856024, 16142238]; ZCCHC12 (IntAct/BioGRID) [PMID 32296183]; ZFP36 (BioGRID) [PMID 15014438, 21784977, 30917308, 31679460]; ZSCAN4 (IntAct) [PMID 33179750].
TNF is in a complex with BIRC3 (CORUM) [PMID 20005846]; CHUK (CORUM) [PMID 20005846]; IKBKB (CORUM) [PMID 20005846]; IKBKG (CORUM) [PMID 20005846]; MAP3K7 (CORUM) [PMID 20005846]; RBCK1 (CORUM) [PMID 20005846]; RIPK1 (CORUM) [PMID 8612133, 20005846]; RNF31 (CORUM) [PMID 20005846]; TAB1 (CORUM) [PMID 20005846]; TAB2 (CORUM) [PMID 20005846]; TNFRSF1A (CORUM) [PMID 8612133, 16537970, 20005846]; TNFRSF1B (CORUM) [PMID 25609706]; TNIP1 (CORUM) [PMID 20005846]; TRADD (CORUM) [PMID 8612133, 20005846]; TRAF2 (CORUM) [PMID 8612133, 20005846]; XPNPEP3 (CORUM) [PMID 25609706].